Organism: Homo sapiens
Source: ChEA3 tissue library, osteoblast
Content: genes co-expressed with the factor in samples of this tissue

Co-expressed genes (300):
IL24, TWNK, RRAD, DNAJA1, NGDN, CSF2, HSPD1, GPATCH3, PSMA1, ECE2, SMIM2, PSMD7, PSMB7, PDRG1, RSL1D1, OSER1, CIB2, CNBP, PSMD6, TSG101, PSMC6, TCP1, GPANK1, PSMA6, CXCL8,
GPR84, BTF3, ALKBH1, NMB, FKBP4, DAP3, UFD1, PIK3R6, CCT4, RAE1, ELOVL7, CXCL3, PSMB5, NAMPT, DRG1, RNF25, EXOSC5, C8orf76, CXCL5, PSMA5, DNTTIP1, RNF8, PSMC1, RPL19, PSMC4,
PQBP1, NUDC, JAGN1, LYAR, PNO1, MRPS7, PSMC5, PSMB1, SUPT4H1, CCT8, MTFP1, EMC4, CCL20, POLR1C, ATP5F1C, ZCCHC10, PSMB6, RPS7, MRPS18A, PRPF38A, EEF1B2, POLR1D, C11orf98, SPINT1, RPL24,
LTAP1, MRPL21, INTS12, MRM3, PRKAB1, IDH3B, STOML2, CCT7, PHF5A, MRPL45, ELP5, C1QBP, AEN, LIN52, GLRX3, GEMIN7, OLA1, PPIL1, SNU13, ISG20, OVCA2, GHITM, POLR2C, LSM2, RPL35A,
ERH, MRPS9, SGF29, RRP7A, MRPL58, ZCCHC17, PPIE, PDE6G, RPL29, FLAD1, NDUFB9, NOSIP, MED19, EMG1, THAP3, NAXE, RPS13, RPS6, MRPL2, PRDX1, MAD2L1BP, MRPS15, PHB1, UQCRFS1, SRRD,
BRMS1, UCK1, FAU, VPS72, ERVK3-1, PSMA7, ADRM1, SLC25A5, PSMC3, SNRPB, FRG2FP, DGUOK, NME1, PMF1, NDUFS3, NOP56, RPS10, MRPS2, VCF1, MRPS11, BTG3, MIS12, POLR2G, TIMM23, RNF5,
RAN, ZFAND2A, RPS5, RPS4X, PNPLA4, EIF6, RPL35, TMEM18, PARK7, MRPS12, PSMB3, CTNNBL1, NIF3L1, KRT78, RPL9, XTBD1, TIMCC, GFER, HINT1, PPP2CA, RPP38, ELP6, MRPL12, PSMA2, ITPA,
ATP5MC3, MRPL22, PRPSAP2, RPS16, NIP7, CHMP5, SLC25A19, CAMK1, MRPL18, NHP2, MRPL35, SEC11A, SNW1, MRPL46, TFAM, MRPL11, SLC50A1, RPL27, FAHD2B, TSSC4, UMPS, C14orf119, CRLF2, LCE1B, CHCHD2,
OASL, GTF2E2, COX5A, RPS11, MRPL9, MED31, BID, PIH1D1, SNAPIN, ZCCHC12, MRPS23, CFAP20, CCL7, NTMT1, PSMD4, PSMA4, CCT2, EIF2B4, DCTPP1, COPS3, COA3, RPL15, POLR2F, DIABLO, PSMB2,
TTC1, BYSL, TMX2, TRMT10C, NABP2, MRPS18B, PMAIP1, PSMD14, MRPL28, THAP7, SNRPD2, ILKAP, UQCC4, CDKN2A, POLR3G, EMC8, VMA12, RAB5IF, MANBAL, SENP3, CUEDC2, AC010970.2, FUNDC2, SF3B5, UBE2L3,
HSD17B10, FOXJ1, PTGES3, NAA10, ZNF511, HSD3BP5, SRA1, MRPL39, ATP5MC2, ISG15, RPL12, B9D2, BANF1, EIF3M, TOMM22, RPUSD3, MRPL52, ECSIT, LENG1, UBE2E1, RPLP0, TACO1, FAM241B, RPS3, DNAJC8,
FBL, TXNL4B, MED6, TSFM, YBX3, RPL23A, ATP5MC1, MRPL14, RPL14, ERI3, CCNB1IP1, ECHS1, BAG1, UBE2D2, CDC123, LDHB, EMC3, PSMD13, ETV4, MRPL48, RPS6KA1, COX4I1, TOR1A, PHB2, ERAL1

Transcription factor: ATF3 (activating transcription factor 3)
